PMC3119514__F3
Homo sapiens, Harmonizome dataset PFOCR Pathway Figure Associations 2023

IL-1 and TLR activation pathways (Pathway Figure Optical Character Recognition, )

Study: PMC3119514
Link: https://pfocr.wikipathways.org/figures/PMC3119514__F3.html
Set type: pathway

Genes (13):
IL1R1 IRAK1 IRAK4 MYD88 TAB1 TAB2 TAB3 TANK TBK1 TIRAP TLR2 TOLLIP TRAF6
